Phenotype: abnormal Reissner membrane morphology
Species: Mus musculus
Database: Mouse Genome Informatics, Mammalian Phenotype annotations of single-gene genotypes
Description: any structural anomaly of the membrane which separates the cochlear duct from the vestibular canal, i.e. the endolymph of the scala media from the perilymph of the scala vestibuli; the Reissner membrane consists of squamous epithelial cells with microvilli toward the ductus, a basement membrane, and a thin layer of connective tissue toward the scala
Identifier: MP:0006021
Synonyms: abnormal membrana vestibularis ductus cochlearis morphology; abnormal paries vestibularis ductus cochlearis morphology; abnormal Reissner's membrane morphology; abnormal vestibular membrane morphology; abnormal vestibular wall of cochlear duct morphology
Parent terms: is a abnormal cochlea morphology
Child terms with annotated genes: detached Reissner membrane (2); collapsed Reissner membrane (9); distended Reissner membrane (4)

Genes whose perturbation gives this phenotype (9):
- Atp6v1b1 (ATPase, H+ transporting, lysosomal V1 subunit B1): Atp6v1b1<vtx>/Atp6v1b1<vtx> PMID:28934385
- Cys1 (cystin 1): Cys1<cpk>/Cys1<+> PMID:1952600
- hml: hml/hml PMID:21179397
- Ids (iduronate 2-sulfatase): Ids<tm1Dkji>/Y PMID:22847837
- Kcnj10 (potassium inwardly-rectifying channel, subfamily J, member 10): Kcnj10<tm1Lst>/Kcnj10<tm1Lst> PMID:11788352
- mix: mix/mix<+> PMID:11718241
- Naglu (alpha-N-acetylglucosaminidase (Sanfilippo disease IIIB)): Naglu<tm1Efn>/Naglu<tm1Efn> PMID:17712420
- Pou3f4 (POU domain, class 3, transcription factor 4): Pou3f4<tm1Cren>/Y PMID:10407036
- Slc12a2 (solute carrier family 12, member 2): Slc12a2<tm2Bhk>/Slc12a2<tm2Bhk> PMID:11377879

Further genes annotated to more specific terms (10):
- Kcne1 (potassium voltage-gated channel, Isk-related subfamily, member 1)
- hb (head bobber)
- Kcnq1 (potassium voltage-gated channel, subfamily Q, member 1)
- Phex (phosphate regulating endopeptidase homolog, X-linked)
- Slc4a7 (solute carrier family 4, sodium bicarbonate cotransporter, member 7)
- Slc26a4 (solute carrier family 26, member 4)
- cosa
- pvt
- S1pr2 (sphingosine-1-phosphate receptor 2)
- Tbx1 (T-box 1)
